# INCB18424

Organism: Homo sapiens
Source: DSigDB
Evidence: kinase inhibitor profiling, Kinome Scan panel

Targets (61):
- AAK1 (AP2 associated kinase 1): Kd 120.0 nM
- ANKK1 (ankyrin repeat and kinase domain containing 1): Kd 390.0 nM
- BMP2K (BMP2 inducible kinase): Kd 210.0 nM
- BMPR2 (bone morphogenetic protein receptor type 2): Kd 930.0 nM
- CAMK1 (calcium/calmodulin dependent protein kinase I): Kd 470.0 nM
- CAMK1D (calcium/calmodulin dependent protein kinase ID): Kd 120.0 nM
- CAMK2A (calcium/calmodulin dependent protein kinase II alpha): Kd 46.0 nM
- CAMK2B (calcium/calmodulin dependent protein kinase II beta): Kd 310.0 nM
- CAMK2D (calcium/calmodulin dependent protein kinase II delta): Kd 90.0 nM
- CAMK2G (calcium/calmodulin dependent protein kinase II gamma): Kd 100.0 nM
- CLK2 (CDC like kinase 2): Kd 460.0 nM
- DAPK1 (death associated protein kinase 1): Kd 72.0 nM
- DAPK2 (death associated protein kinase 2): Kd 97.0 nM
- DAPK3 (death associated protein kinase 3): Kd 89.0 nM
- DCLK1 (doublecortin like kinase 1): Kd 68.0 nM
- DCLK2 (doublecortin like kinase 2): Kd 760.0 nM
- DCLK3 (doublecortin like kinase 3): Kd 260.0 nM
- DYRK1A (dual specificity tyrosine phosphorylation regulated kinase 1A): Kd 910.0 nM
- GAK (cyclin G associated kinase): Kd 99.0 nM
- GRK1 (G protein-coupled receptor kinase 1): Kd 730.0 nM
- GRK7 (G protein-coupled receptor kinase 7): Kd 540.0 nM
- HIPK2 (homeodomain interacting protein kinase 2): Kd 1000.0 nM
- IRAK1 (interleukin 1 receptor associated kinase 1): Kd 290.0 nM
- JAK1 (Janus kinase 1): Kd 3.4 nM
- JAK2 (Janus kinase 2): Kd 0.036 nM
- JAK3 (Janus kinase 3): Kd 2.0 nM
- LRRK2 (leucine rich repeat kinase 2): Kd 290.0 nM; Kd 90.0 nM
- LTK (leukocyte receptor tyrosine kinase): Kd 440.0 nM
- MAP2K3 (mitogen-activated protein kinase kinase 3): Kd 470.0 nM
- MAP3K19 (mitogen-activated protein kinase kinase kinase 19): Kd 270.0 nM
- MAP3K2 (mitogen-activated protein kinase kinase kinase 2): Kd 41.0 nM
- MAP3K3 (mitogen-activated protein kinase kinase kinase 3): Kd 150.0 nM
- MAP3K7 (mitogen-activated protein kinase kinase kinase 7): Kd 730.0 nM
- MARK2 (microtubule affinity regulating kinase 2): Kd 660.0 nM
- MAST1 (microtubule associated serine/threonine kinase 1): Kd 520.0 nM
- MKNK2 (MAPK interacting serine/threonine kinase 2): Kd 200.0 nM
- MYLK (myosin light chain kinase): Kd 360.0 nM
- NTRK2 (neurotrophic receptor tyrosine kinase 2): Kd 360.0 nM
- NTRK3 (neurotrophic receptor tyrosine kinase 3): Kd 330.0 nM
- NUAK2 (NUAK family kinase 2): Kd 320.0 nM
- PHKG2 (phosphorylase kinase catalytic subunit gamma 2): Kd 1000.0 nM
- PLK1 (polo like kinase 1): Kd 130.0 nM
- PLK3 (polo like kinase 3): Kd 710.0 nM
- PLK4 (polo like kinase 4): Kd 200.0 nM
- PRKCE (protein kinase C epsilon): Kd 530.0 nM
- PRKG2 (protein kinase cGMP-dependent 2): Kd 690.0 nM
- RET (ret proto-oncogene): Kd 720.0 nM; Kd 280.0 nM; Kd 630.0 nM; Kd 190.0 nM
- ROCK1 (Rho associated coiled-coil containing protein kinase 1): Kd 60.0 nM
- ROCK2 (Rho associated coiled-coil containing protein kinase 2): Kd 52.0 nM
- RPS6KA1 (ribosomal protein S6 kinase A1): Kd 120.0 nM
- RPS6KA2 (ribosomal protein S6 kinase A2): Kd 150.0 nM
- RPS6KA4 (ribosomal protein S6 kinase A4): Kd 340.0 nM
- RPS6KA5 (ribosomal protein S6 kinase A5): Kd 140.0 nM
- RPS6KA6 (ribosomal protein S6 kinase A6): Kd 150.0 nM
- STK16 (serine/threonine kinase 16): Kd 490.0 nM
- TAOK2 (TAO kinase 2): Kd 310.0 nM
- TAOK3 (TAO kinase 3): Kd 590.0 nM
- TTK (TTK protein kinase): Kd 480.0 nM
- TYK2 (tyrosine kinase 2): Kd 0.9 nM
- ULK1 (unc-51 like autophagy activating kinase 1): Kd 300.0 nM
- ULK2 (unc-51 like autophagy activating kinase 2): Kd 190.0 nM
